Organism: Mus musculus
Source: CellMarker 2.0
Tissue: Lung
Condition: normal

Marker genes (3):
- Il1rl1 (interleukin 1 receptor-like 1): experiment (PMID 35075279)
- Il2ra (interleukin 2 receptor, alpha chain): reported as CD25; experiment (PMID 35075279)
- SCA1: experiment (PMID 35075279)

Cell type: Pan-innate lymphoid cell, Lung
Papers: Neuropilin-1 mediates lung tissue-specific control of ILC2 function in type 2 immunity. Nature immunology 2022 (PMID 35075279)
